# GABPA human tf ARCHS4 coexpression

Organism: Homo sapiens
Source: Enrichr library ARCHS4 TFs Coexp
Set type: genes whose expression correlates most with the named gene across public RNA-seq samples
Resource: http://amp.pharm.mssm.edu/archs4

Genes (299):
TPRX2, RBM26, NUFIP2, MKLN1, TET2, NUDT21, LIN9, NF1, PDS5A, PTAR1, WAPL, PRAMEF25, LOC440461, DOCK11, HTR2A, ABCE1, URI1, NUP133, SRSF1, CCNA2, ATMIN, VPS13A, MBD3L2, ZSCAN5B, SNAI1P1,
LUC7L3, RANBP2, USP41P, CDK6, ZMYND11, CTB-25J19.1, REV1, GPBP1L1, SART3, PRAMEF6, ZNF17, HNRNPCL2, IFT70B, RP11-30L15.4, DDX17, SCAF8, ENPP4, MTND4P11, UHMK1, FBXL3, AHCTF1, TPT1, SLK, THSD1, EIF5,
PPP1CC, PRAMEF22, RP11-88I21.1, ST13, HNRNPA1, PAIP1, DCP2, ZNF207, MED26, HERC4, HNRNPCL3, TOP2B, ZNF607, CNOT1, RNF138, CTCF, DHX15, PRKAA1, TOPORS, PCMTD1, SMC4, BZW1, KIF18A, ZBTB24, NRDC,
ZNF280A, PHF3, TMEM123, LYPLA1, LTA4H, UBE2Q2, MCMBP, GTPBP4, PM20D2, CNST, PDE4DIPP1, C1DP2, ZNF800, HNRNPDL, PPP4R2, EIF3E, MAP3K1, ITGA4, ZNF354C, PTBP3, CD46, LYSMD2, RELCH, CLTCL1, TMEM167B,
SOCS4, EIF4B, LYSMD3, SPDYA, TM9SF3, ZNF735, NCK1, RPS6, ATP11B, SRSF2, PTGFR, COPS2, LRPPRC, FAR1, DARS2, AMD1, WDR3, PRAMEF26, PRAMEF19, CTB-167G5.7, FXR1, KLHL11, AP3B1, NUP58, DMXL1,
STRN, PDCD6IP, SP3, TCP1, EXOC6, ZRANB2, PRAMEF12, CHD9, MAPK1, ZBTB44, LARS1, TSN, YPEL2, C5orf34, RPL4, MINDY2, P2RY1, NUP50, ARL5A, CCT8, MBNL1, PDGFD, PPP1R8, MSH2, THAP12,
SMARCA5, NUP54, RUMY3, AFTPH, UBE3C, AC115617.2, XRCC5, RP11-554D14.4, ZNF107, MCM9, SENP6, LSM14A, PLAGL1, DYRK1A, SERBP1, CTDSPL2, SRSF10, UTP14A, RFXAP, PNISR, MORC3, FUBP1, PPWD1, EPC1, ZBTB11,
RP11-562I5.2, ZNF572, GJC3, RP11-340I6.6, ZNF77, XPO1, PRPF40A, USP1, RPL23AP45, DDX21, CKAP5, TRIP12, TCEA1, ERBIN, GNA13, HEATR1, MRPS30, ZNF679, TAF4B, MAGOH2P, SDE2, RPL23AP88, TASOR2, INTS2, BNIP2,
PPP2R5A, PIK3CA, UBQLN1, DESI2, SLC25A43, CCDC117, PRAMEF4, C5orf24, KRR1, PPM1B, ZNF367, SUZ12, UBA2, PGAM1P7, NSA2, ZNF782, MTCO1P28, RIC1, PKN2, MTREX, ZBTB1, WASHC4, CEP128, RPL23AP84, HHEX,
TMPO, MTM1, LMAN1, FAM199X, ZNF438, CAPNS2, SENP1, PPP4R3A, TRAPPC13, SAMD9L, PPIP5K2, FMR1, ATP1B3P1, SLC25A24, RBMX, RPL5, PIKFYVE, TNPO1, DUXA, RP11-432M8.17, VPS13C, OSBPL8, CTC-436P18.5, SLFN11, ST6GALNAC4P1,
PHF10, ANAPC1, PRAMEF9, SF3B1, RBM11, ZNF24, PAWR, C21orf91, USP40, STT3B, RBL1, BMI1, PRAMEF15, SRPK1, ETF1, DDX3X, CARNMT1, NEMP2, RRP1B, REST, MIB1, PPTC7, HNRNPCL4, DGKE, PRAMEF5,
PRR22, POLR2B, CEP120, AGPS, BCLAF1, ZC3H11A, RPL23AP60, GOPC, ARK2N, RPS4X, CTD-2540L5.9, UBE3A, KLHL15, CGGBP1, OSBPL11, TOPBP1, NAA50, EEF1A1, C7, HNRNPU, SETDB2, MATR3, NUP205, C10orf88
